Disease: Proximal upper limb amyotrophy
Species: Homo sapiens
Database: DisGeNET, all sources
UMLS: C1866013
Class: Finding

Score 0.1 to 0.3 (9):
- EMD (emerin)
- FHL1 (four and a half LIM domains 1)
- LMNA (lamin A/C)
- SGCD (sarcoglycan delta)
- TCAP (titin-cap)
- HNRNPDL (heterogeneous nuclear ribonucleoprotein D like)
- SYNE2 (spectrin repeat containing nuclear envelope protein 2)
- SYNE1 (spectrin repeat containing nuclear envelope protein 1)
- TMEM43 (transmembrane protein 43)
